Disease: 46,XY sex reversal 9
Species: Homo sapiens
Database: GenCC gene-disease validity submissions
Identifier: MONDO:0014480

Genes (1):
- ZFPM2 (zinc finger protein, FOG family member 2): strong (autosomal dominant, Labcorp Genetics (formerly Invitae)) PMID:1334444 PMID:17309641

Shown not to apply (1):
- ZFPM2 : disputed evidence (autosomal dominant, PanelApp Australia) PMID:12223418 PMID:16103912
